Organism: Candida dubliniensis CD36
Source: Gene Ontology annotations
Aspect: biological process
Evidence codes: IEA electronic annotation

Genes annotated directly (3):
- MKC1 (mitogen-activated serine/threonine-protein kinase): acts upstream of or within, IEA
- RHO2 (Rho family GTPase): acts upstream of or within, IEA
- PKC1 (protein kinase C): acts upstream of or within, IEA

Further genes annotated to more specific terms (2):
PDE1, SCH9

GO term: negative regulation of glucose mediated signaling pathway
Any process that stops, prevents or reduces the frequency, rate or extent of glucose mediated signaling pathway.
Identifier: GO:1902660
Synonyms: down regulation of glucose mediated signaling pathway; down regulation of glucose mediated signalling; down-regulation of glucose mediated signaling pathway; down-regulation of glucose mediated signalling; downregulation of glucose mediated signaling pathway; downregulation of glucose mediated signalling
Parent terms: is a negative regulation of signal transduction; is a regulation of glucose mediated signaling pathway
Regulates: negatively regulates glucose mediated signaling pathway
Child terms with annotated genes: negative regulation of adenylate cyclase-activating glucose-activated G protein-coupled receptor signaling pathway (2)
